Gene list: RESPONSE TO ALCOHOL CONSUMPTION (FLUSHING RESPONSE)
Species: Homo sapiens
Database: Enrichr library GWAS Catalog 2025
Set type: genes mapped to variants associated with a trait
Resource: https://www.ebi.ac.uk/gwas

Genes (11):
NAA25, HECTD4, ST7, DUSP8, TRAFD1, ACAD10, PTPN11, BRAP, CUX2, NAALADL2, ALDH2
